Organism: Homo sapiens
Source: Enrichr library UK Biobank GWAS v1
Set type: genes mapped to variants associated with a trait
Resource: https://www.ukbiobank.ac.uk/tag/gwas/

Genes (1455):
ASIP, FOXD2, GNS, UBE4B, KCTD5, ANTXR1, FOXP2, TRIM13, SYTL2, SEMA3D, ADAMTSL3, POLD3, TSPAN6, NEXMIF, PCBP1, CCNE1, HMGA1, LTBP1, PLEKHA1, TBX22, CCDC91, CDKN2C, PAPLN, AP3B1, SIPA1L3,
CA8, C14orf39, NOCT, TBC1D14, RPAP2, GNPDA2, MCMBP, PARD3, RSPO3, STARD13, LINC03041, CITED1, FAT4, OR13J1, DDX6, PDPR, COX5B, FAM120AOS, BBS7, SYNGR2, DOC2A, TET2, TTC28, MRTFB, AGRN,
CDO1, GET1, USP49, TNRC18, PCGF5, ZHX2, ZNF710, ZBTB18, STK31, RAB3GAP1, PTPN9, NUB1, IHH, SH3PXD2A, MAMLD1, CLCA2, MOXD1, TOX, TSEN15, PITX1, EML6, SRP9, PTPDC1, CHFR, LRRC9,
RORB, TMED7, COL5A2, EIF3H, ZCCHC8, FOXO4, NME2, SLC25A37, ZNF789, FADS1, ARHGEF12, BNC1, PLCL1, JPH1, SERPINF1, AKT3, ADAMTS8, PRSS3, CYTH1, ST8SIA1, CNNM4, CDS2, CDC5L, FAM204A, JHY,
PPARA, ZBTB26, CCND3, NPIPB3, LRP1B, SP3, FNIP1, MED13, CLNK, USP10, CEP135, SUZ12, PEX2, SOST, PTPN13, NBEAL2, CCT6A, MYOF, KCNJ16, NCF1, IL1RAPL2, AFAP1, KCNJ2, MEIOC, PPIL6,
MEF2C, MARVELD3, ILF3, MAFB, ARHGEF9, CNNM2, MEP1B, RBL2, CDKN1B, HTR2A, WWC2, TICRR, EPS15, KLHL23, C9orf163, REEP3, PTP4A2, ERCC3, CHSY1, PDE6A, RPLP1, AP3D1, CLPTM1, SLC46A1, NUCB2,
FLNB, NPR3, PABPC1L2A, NFIC, ESX1, PIM1, RAF1, ARHGEF40, SAMD4A, KCTD19, RNF144B, RYBP, SLC39A11, FIGN, FAAH2, GOLIM4, RUNX2, MFAP5, LCORL, PTPRG, ROCK2, ITM2A, ZNF462, CIZ1, PBDC1,
SPRED1, DIS3L2, PRRX1, RIPOR3, FGF16, ETV1, EPB41L2, SLC1A7, ZC3H11A, SIX1, ITPR3, NEDD1, ANP32B, SNRPC, MAPK10, ANK3, PDCD6, COG6, B4GALNT3, VGLL2, SPPL3, STARD3NL, POLR1F, KLLN, ADCY9,
THBS2, LINC02912, ZNF697, TYW1, ABR, THRB, ZRANB2, MBNL3, ZZEF1, ELP6, SOWAHB, PVRIG, DCST1, PSMD2, AGO2, MYBL2, ARSG, LOXL2, ZNF367, FBXW8, AK5, ABCC1, UBE2E2, SLF2, LIMA1,
SPATA31D1, H6PD, EXOC6, ECM2, GDF5, DCAF1, ZSCAN2, GDI1, CCNJ, DNA2, USP7, MVK, SMAD9, CYP26B1, DNAH12, NCOR2, ZNF844, ACAN, POU1F1, PKD1, PAPPA2, PCOLCE2, ZNF827, PRKG2, LTBP2,
LUM, DOCK5, KCTD1, UQCC2, HDAC11, SLC38A1, CUL3, NEDD4L, CCN3, PI15, CHURC1-FNTB, MKX, RRBP1, HES7, SMAD3, LYNX1, ARHGAP26, BACH1, RB1, CCDC88A, GLI2, NOX4, ODF2L, LILRB5, RAPGEF6,
PTPN12, AGBL2, DLEU7, ZNF420, GLIS2, TBX3, MECOM, OR4C12, ERGIC2, RALGAPA1, RACGAP1, RAD54L2, CHD8, DEDD2, BRD3, CYFIP2, ZFHX3, MSRA, MYO9A, SAMHD1, SYT17, MYBL1, ZIC3, TIPARP, SP6,
SCARF2, ZXDB, ELAVL2, KCTD7, ATP5MC1, AFG2A, UBE2D2, TGFBR3, HDHD5, NPM1, SPTBN2, SORBS2, CDC20B, GSDMC, SLC10A4, IGF1R, RILPL2, TNFRSF9, P2RY10, PNMA8A, ZNF438, OR5M9, ANKFN1, SREBF2, RPN1,
SATB2, COX14, NCKAP5, PRKAR1B, TRIM7, TMEM259, SPTY2D1, COL24A1, ASAP1, GPATCH2, MEOX2, SH3BGRL, PPM1A, NIPBL, CNOT4, BRAF, REEP5, PAMR1, USP3, SPIDR, TTC13, PLXNC1, LINC02871, GPRASP2, CMIP,
PTPRJ, MGRN1, SENP6, TRIOBP, FBXO27, NXF2, TACR3, TIMP3, WDR5, RUNX3, ANO3, MYEOV, COLEC12, CPNE7, CPD, COL11A2, PDPN, ECE1, CYP3A7, VIL1, ABCB7, DCBLD2, LINC02875, CELF1, PABPC4L,
CBX6, TARS1, COL14A1, INTS7, GNAS, ERLIN1, PSTPIP1, RREB1, DCUN1D4, MAP3K1, GMDS, ELL, OR4A5, STMP1, CUX1, DNAAF9, ANAPC13, SEC22A, ADAMTS6, ADCY5, KCNQ1, ARSB, GUCY2F, ITGA2B, OSBPL7,
CASKIN1, MYPN, BMAL1, ELOVL4, PRKCA, CYBRD1, CPZ, PPM1B, ZNF638, ADGRG6, BUB3, COL11A1, EDEM3, ZBED6, BMPR2, HEMK2, LAMA3, LBH, CIC, LMNA, ARSJ, FGFBP3, SPG7, AKR1C2, XPNPEP3,
DUSP1, CXXC4, GHRHR, DKK3, PHC2, UFM1, ACYP2, RPL34, PPP2R2D, COL9A2, CFAP299, MEI1, TSPAN3, BCL2L11, PCSK1, TRIB1, HHIP, SIPA1, UBE3D, SCAND3, SIN3A, STAB1, SULF1, GPC3, RARB,
CATSPER3, DRAM1, MIA2, GLCCI1, CD164, ZNF322, SLC38A9, BEX4, ERC1, R3HCC1L, CLDN23, RRAGB, SCARA3, SYN3, FHIP1A, ZSWIM3, CSTF2T, AMER1, GCK, GLIS1, NYAP2, STOM, BRD1, ZNF112, SOX5,
EXOSC9, SPC24, KLF10, SCAND1, CSGALNACT1, SLC9A4, TEX14, CDK2AP1, PRKCZ, RERE, CHIC1, LPIN1, EDNRB, GRID1, MATN1, OR10AG1, PBX4, ARRDC2, SEMA4C, PCSK5, PABPN1, PTHLH, ADD1, MATN3, SH3BGRL2,
LRRC52, PPP1R9A, RBPMS, MTMR3, DYM, DSCAM, PBRM1, STOML1, CCND1, AK3, KANSL3, SH2B3, GPC5, ADAM17, XPO7, SLCO1B1, SFMBT2, ZFAT, CALD1, ARG1, OR5M11, DENND1A, DOCK10, F2, TENT2,
SLC71A3P, PSMD7, CRHR1, XRN1, LYRM1, CCDC198, RTL3, P4HA2, CRIPTO, XRN2, UPK1A, LATS2, ZDHHC15, ABHD15, NR0B1, SCMH1, EIF2AK3, ATE1, GATAD2A, EXOSC10, LOXL4, GABRA3, SYMPK, MKLN1, PMFBP1,
ITPK1, MPHOSPH6, RPS6KA6, CRIP1, SKP2, KANK2, APC, CFAP61, BAG3, TMEM106B, TUT4, TANC2, UTP4, SH3YL1, C1orf21, DAB2IP, ADAM12, CLTB, SEZ6, PCBP4, PCDHB14, SERGEF, FAR2, ZNF703, SPRYD3,
ZBTB12, ZNF19, JAZF1, IPPK, TNP1, EVI5, IGF2, CTAGE1, NKX3-2, ITGB3, IP6K2, PLPP3, TSPAN9, PHC3, ZFP92, TPBG, SPIN4, FAF1, ZNF346, FN1, RAD18, CDCA2, PRELID3B, CHD1L, HGFAC,
MSRB3, LETMD1, SRSF12, SPRY2, TBC1D25, MTMR11, TSPYL6, SLC25A43, ZNF408, SFRP4, QKI, PTPRF, NEO1, ELF4, CADPS2, OGFRL1, LRP1, SKAP1, DDAH1, DICER1, SIK3, HLA-DRA, KDM4B, PRL, CCDC180,
N4BP2, AFF3, CDK6, ERC2, SLC26A7, RBMS3, COL6A1, DPEP1, ARHGAP24, GRK5, PJA1, CLEC3A, TMC3, DNMT3A, TULP4, DPEP2, TNPO1, ZCCHC13, ZNF169, ADGRD1, TBX20, ETV6, MAST2, CHST3, NFIB,
CAB39L, CLCN7, ANKRD36C, SBF2, DLG5, DENND4A, DR1, ARID5B, PLEKHM3, KCNE2, COP1, NR5A2, PDE2A, CHSY3, MUSK, PTCH1, PDE4D, PAX9, ARID3B, ZBTB8B, RAB28, OR5D14, MSI2, PKIA, BCL11A,
WDR19, OGFR, SKOR1, TADA2B, CCNL1, LYZL1, IBSP, MGA, TEKT4, STC2, TRMT11, MYLK2, NOG, DIPK1A, CD14, BTBD18, ZC3HC1, PDE7B, IL17RC, CFAP418, SETD9, AKAP13, L3MBTL3, SHMT1, ARIH1,
GLI4, SEPTIN14, CRIM1, SPRED2, TMEM270, ATP23, SAXO1, PTPRM, EFEMP1, GPBP1L1, SLBP, PTEN, OSTN, AXIN2, TRIM23, TRIP11, SLC35G2, SLC35D1, MAGEE1, FOXO3, PCCB, RASSF8, ANKRD9, LTBP4, PLCG1,
KLF8, CBX7, DNM3, DDN, ADGRL1, CUL7, SFRP1, KIF1A, ZNRF3, DNAJB4, TASOR, PTCD1, OTUD1, COL2A1, PDXDC1, SLC45A4, PROSER2, SF3A3, PLA2G15, EZH2, USP24, WWP2, QSOX2, METTL8, TENT5A,
MAX, PRPS1L1, ABCB4, TASP1, FEZ2, WWOX, CYP19A1, GLB1, PIP4K2A, HEMK1, ADAMTS2, WAC, PRDM13, MYO9B, CDC42BPA, GPR135, FOXN2, CYSLTR1, SPIN2A, USP36, GALM, TMEM38B, SLC38A4, TBX15, CNTLN,
SLC26A8, CC2D1B, TGFB3, TRANK1, DAAM2, RBMS1, CTNNB1, HP1BP3, NFAT5, KDM2A, CSMD1, HLX, LINC02872, CELA3B, HORMAD2, ATF7IP, SUCLG2, GSX1, RALGPS1, SRPX, SLC2A9, NF1, SNAI1, SLC38A2, SLC16A7,
ESR1, FOXP1, CDC16, TEAD1, HLA-B, SLC40A1, GYG1, SSTR2, LSAMP, MYCN, STAU1, H2BC6, PROZ, SERPINA1, OSBP, KIF1B, PAGE3, NGEF, PPP2R5D, NRDC, FRZB, MLF1, AIG1, HS6ST3, NOSIP,
DLC1, NOSTRIN, FHL3, ADAMTS19, ARL17B, ZNF536, LPP, IL20RB, UBQLN2, MRPS31, NUCLEOLIN, CXorf58, ABCA6, PAK3, COL4A6, GH1, COL15A1, SPIN1, IFI44L, THADA, BMP6, SMURF2, WNT3, SMOC1, FOXL1,
KLF5, OR4A47, RIC8B, MC4R, VWA3B, UTP6, SRBD1, SLC39A8, MED13L, RGP1, STAT2, TLCD3B, BBS9, TSC22D4, SELENOP, ADAMTS3, ELK3, MYMK, DGKH, MEAF6, NFE2L3, MAPKAP1, TLK1, CEP192, USP37,
IHO1, CITED2, AAMDC, MANBAL, KIFBP, CKAP4, STOML3, HAS1, IGFBP5, SPIN3, BCKDHB, RFX5, AHCY, DMP1, PROSER3, FRS2, MAIP1, INS-IGF2, KCNJ15, TRIM48, ITGB8, COX6A1, ANAPC4, PAM, SLC16A2,
MBNL1, CAPZB, PRSS16, CTSS, GCKR, ASXL2, COG4, NTN5, CCDC160, BANF2, TCF4, XXYLT1, VGLL4, BCL6, ATRX, KCNMB4, ITIH6, ARMCX3, DMRTA2, BSX, GLT8D2, MCC, MTOR, ETS1, N4BP2L2,
DMAC2, CRISPLD1, NDRG3, MAGEH1, ADAMTS10, HIVEP3, STAG1, TTLL5, SKOR2, PAH, PREX1, LIN28A, LMO1, GATA4, NFATC1, MORC3, FNDC3B, FKBP9, CXXC5, MSL2, CS, LAMC1, CEP120, MYC, GRB10,
RRAS2, SDIM1, ZBTB42, TMEM184A, LAMA2, MAP1B, DISP1, YWHAB, ITCH, H1-10, CTBP1, TENM2, LPAR1, ACVR2A, ST3GAL1, ZC4H2, ACOX2, SLC22A4, VAMP4, NKX2-1, SOX11, PDIA4, LCOR, FAM124B, GIGYF2,
CDON, POM121L2, EPHA2, EPHB1, ENSA, POLR3E, RAVER2, SALL1, CTDSPL, HMGXB4, CYP39A1, KLF2, REST, LUZP1, SHROOM2, COX7A2L, POU3F3, COL8A1, WDR83, NCOA1, RORA, ARHGAP12, DIPK2B, SLITRK6, RMI1,
BRPF3, PIEZO1, OPRM1, USP34, TNKS, VAMP5, SHROOM4, TMEM229A, NUCKS1, CENPW, MFAP2, FGFR2, NMBR, GRB2, PLOD2, VPS13B, ZFP82, PLAG1, CDC25A, RAB40A, YIPF4, KIF9, HLA-DPB1, DSE, HMGA2,
CERK, SMARCA5, LIN28B, MKRN2OS, LRCH1, FRRS1, RAB11FIP4, KCNJ12, FOXK2, ATAD2B, NUDT6, CIAO3, MCTP2, TRPS1, PPP6R3, THRAP3, ACADL, NME5, TLE1, INSR, FOLH1, ASPSCR1, TMEM68, UQCC6, HABP4,
ATAD5, MLLT1, E2F7, ZC3H14, SPSB1, PDE8A, ADARB2, EXD1, POU3F4, PIK3R1, DOCK9, PAPPA, PHF2, GNGT1, GNA12, TIAM2, ZFP1, ADRB1, CSTF3, ABRACL, MN1, ALDH3B2, PRTFDC1, COL6A2, XPO4,
CALM2, SLIT3, COL1A2, ZNF521, AP1S1, IQGAP1, KNL1, PDE11A, CACNA1D, FOXF1, MTF2, OTUD4, PACSIN2, ZIC4, BUD23, DAP, PLEC, PTPMT1, STPG2, MAP7D2, FASLG, ARID1B, UBD, MAP2K6, MNAT1,
ADAMTS17, KBTBD2, KTN1, SCAPER, CDC42EP3, PROM2, ZC3H12B, SMOX, RYK, KLF11, CDKN2B, FUBP3, PTGR1, TBX18, OTX2, ZNF483, RAP1B, PPP3R1, BEX5, DEPTOR, DENND5B, HMG20A, KNTC1, SLC9A1, IRS4,
CREB5, ADCY3, EYA4, OS9, SLC25A5, MYOC, IRS1, FILIP1, HINT1, FADS2, PKN2, SMOC2, VPS13C, COPG1, TUT7, USP4, SLC6A6, WNT5A, BMP2, TRAP1, SHOX2, FOSL2, FRYL, CLHC1, BANK1,
FBXW11, UBR1, RAB40AL, ARNT, SOCS5, FER, ZBTB38, AOPEP, ATF7, OSR1, MLXIP, KCNK5, SLC22A3, CCND2, SMCHD1, DLGAP4, DNMT1, IGFBP4, SREBF1, C17orf67, PACS1, PDE5A, TAF9B, SERPINE1, GLS,
ZSCAN12, ALOXE3, NSRP1, JARID2, CPED1, AUTS2, TIPE3, PRDM11, SETBP1, USP25, P3H2, MRC2, DACH2, SPAG17, CXorf66, GADD45G, CHCHD3, TECPR2, CYTL1, CTXN3, CD2AP, TMEM165, HOXD12, BOK, KLHL27,
MTFR1, ECRG4, ADAM28, PLAC1, CLXN, PRKG1, TMTC4, EZH1, ROR2, RAD51B, PDE3A, SDHA, RMP64, ARFGEF2, IGSF1, SMAD2, SMARCA1, PTPN14, GLYR1, HS6ST1, IDUA, HMGN2, DIRC3, LOX, SNAP91,
RFC1, ZCCHC24, PARP12, PRKAR2A, COL27A1, TXN, CSHL1, FST, SLC5A12, RNF44, TBC1D28, BPNT2, BCL2L2, ADO, RBBP8, EFCAB8, FBXW4, C12orf56, ACSS2, FRK, TNRC6A, POLR1H, SLC16A6, FIP1L1, RAPGEF1,
ZBTB7C, CREB3L2, ACBD4, FBN1, FBXW7, POU5F1B, ARHGAP32, DOCK3, AKAP12, HDAC9, PAFAH1B1, DIP2B, TUBB, EBF1, IPO7, BOC, CARMIL1, SCML2, CFLAR, HMHB1, SYNE2, SPPL2A, PELI2, CCNB3, KCNE4,
BNIP3L, MYT1, CAMKMT, MAP2K2, PIP4K2B, CDC50CP, ID4, GGPS1, TERB1, RFT1, PHKA1, LINC01556, KLHL29, TACC3, EP400P1, ZBTB20, CCAR1, KLF6, MGAT3, DDR1, TP53INP2, NR3C1, CLASP2, TAS1R1, CWH43,
JADE2, DELEC1, LIMD1, OR2B2, C16orf95, OXCT1, GFPT2, HEXIM1, SUPT3H, E2F1, PIP5K1A, CLDN20, IRF2BP2, DCC, CYS1, DTL, TMEM263, WDR26, MAFF, WNT7B, GNRH1, ADGRV1, SLC9A5, ZBTB4, ULK4,
TGFB2, OR4C13, GZMK, LYPLAL1, C2CD4A, FAM76B, CDHR4, PRDM4, TENT4A, ADGRG4, CABLES1, BNC2, RPS13, AOC1, ANO1, SUFU, SLC35D2, MELK, NECTIN3, GYPB, FAM177A1, OR14J1, KANSL1, SOCS2, CCDC152,
CDX4, MINAR2, FAM153A, KIAA1614, SLC16A9, AKAP9, RTL1, TWIST2, ATF1, SERPINH1, BRWD3, CYP11B1, STOX1, CCDC3, PXDN, CACUL1, PDZD2, JUP, DLX6, ZNF585A, MPPED2, PNPLA1, IFNGR2, IGF2BP3, CHRDL2,
FBN2, SSBP3, LHPP, IGF2BP2, NRK, FLI1, MTMR12, MICA, ZNF628, BAMBI, BLNK, SNAP47, CIMAP1A, NR4A2, ZNF608, PIAS4, UACA, PPARD, RABGAP1L, XRCC1, CTDSP2, NSUN5, DHFR, MIMS2, CDCA5,
UBIAD1, PBX3, CHCHD7, C4orf17, ZNF423, FBXL17, PDE4DIP, DAB2, GFRA3, ARID4B, RSRC1, OSR2, ALG10, MARK3, GPR19, IGFBP3, JAK1, WNT4, VEPH1, RIBC2, PHF21A, GIP, BBX, FBXO4, ENTPD5,
RGS3, LIPG, TRAM2, BAZ2B, TMCC1, ZXDA, RBM6, SLC7A1, NFATC4, B3GNT8, PDE3B, PM20D2, BLID, ASXL1, CPN2, INO80, HSF1, ADAMTS5, NMU, HIBADH, TGFBRAP1, BRINP2, WDR70, MAPKAPK3, LOXL1,
AUNIP, TRMT10A, MAMSTR, C3orf70, MEGF9

Gene list: Standing height 50 raw
